# klk1

Organism: Homo sapiens
Source: Harmonizome dataset GeneRIF Biological Term Annotations
Set type: biological term
Association: gene-biological term associations from literature-supported statements describing functions of genes
Measurement: association by literature curation

kallikrein 1. Kallikreins are a subgroup of serine proteases having diverse physiological functions. Growing evidence suggests that many kallikreins are implicated in carcinogenesis and some have potential as novel cancer and other disease biomarkers. This gene is one of the fifteen kallikrein subfamily members located in a cluster on chromosome 19. This protein is functionally conserved in its capacity to release the vasoactive peptide, Lys-bradykinin, from low molecular weight kininogen. [provided by RefSeq, Jul 2008] (NCBI Entrez Gene Database, 3816)

Genes (13):
- TGFB1 (transforming growth factor beta 1)
- KLK6 (kallikrein related peptidase 6)
- KLK7 (kallikrein related peptidase 7)
- KLK10 (kallikrein related peptidase 10)
- BDKRB1 (bradykinin receptor B1)
- KLK14 (kallikrein related peptidase 14)
- KLK5 (kallikrein related peptidase 5)
- GATA3 (GATA binding protein 3)
- KLK8 (kallikrein related peptidase 8)
- KLK13 (kallikrein related peptidase 13)
- KLK2 (kallikrein related peptidase 2)
- KLK1 (kallikrein 1)
- KLK3 (kallikrein related peptidase 3)
